# Holt-Oram syndrome

Organism: Homo sapiens
Source: Enrichr library Rare Diseases AutoRIF Gene Lists
Set type: genes associated with a disease
Resource: https://amp.pharm.mssm.edu/geneshot/

Genes (96):
- GK (glycerol kinase)
- ERG (ETS transcription factor ERG)
- NSD2 (nuclear receptor binding SET domain protein 2)
- EOMES (eomesodermin)
- ATP2A1 (ATPase sarcoplasmic/endoplasmic reticulum Ca2+ transporting 1)
- ALX1 (ALX homeobox 1)
- SRF (serum response factor)
- SHF (Src homology 2 domain containing F)
- NPPA (natriuretic peptide A)
- COIL (coilin)
- KCNB1 (potassium voltage-gated channel subfamily B member 1)
- SOX9 (SRY-box transcription factor 9)
- TBX18 (T-box transcription factor 18)
- OSR1 (odd-skipped related transcription factor 1)
- LMBR1 (limb development membrane protein 1)
- POMC (proopiomelanocortin)
- SHOX2 (SHOX homeobox 2)
- S1PR1 (sphingosine-1-phosphate receptor 1)
- ATP2A2 (ATPase sarcoplasmic/endoplasmic reticulum Ca2+ transporting 2)
- KAT6A (lysine acetyltransferase 6A)
- TBR1 (T-box brain transcription factor 1)
- TBX1 (T-box transcription factor 1)
- RAC1 (Rac family small GTPase 1)
- GATA4 (GATA binding protein 4)
- NKX2-5 (NK2 homeobox 5)
- MESP1 (mesoderm posterior bHLH transcription factor 1)
- KAT2B (lysine acetyltransferase 2B)
- KAT2A (lysine acetyltransferase 2A)
- SLIT2 (slit guidance ligand 2)
- POLE (DNA polymerase epsilon, catalytic subunit)
- MARCO (macrophage receptor with collagenous structure)
- TFAP2B (transcription factor AP-2 beta)
- FGF10 (fibroblast growth factor 10)
- PTEN (phosphatase and tensin homolog)
- ASH2L (ASH2 like, histone lysine methyltransferase complex subunit)
- SRSF2 (serine and arginine rich splicing factor 2)
- TBX22 (T-box transcription factor 22)
- CHN1 (chimerin 1)
- IGF1 (insulin like growth factor 1)
- FGF13 (fibroblast growth factor 13)
- CHM (CHM Rab escort protein)
- TBX2 (T-box transcription factor 2)
- PTER (phosphotriesterase related)
- MYH7 (myosin heavy chain 7)
- BAX (BCL2 associated X, apoptosis regulator)
- PGD (phosphogluconate dehydrogenase)
- TAFAZZIN (tafazzin, phospholipid-lysophospholipid transacylase)
- CDK2 (cyclin dependent kinase 2)
- DOLK (dolichol kinase)
- TFAP2A (transcription factor AP-2 alpha)
- TF (transferrin)
- SALL4 (spalt like transcription factor 4)
- SMO (smoothened, frizzled class receptor)
- AKT2 (AKT serine/threonine kinase 2)
- MVP (major vault protein)
- LOX (lysyl oxidase)
- FGF8 (fibroblast growth factor 8)
- BMP2 (bone morphogenetic protein 2)
- KLF13 (KLF transcription factor 13)
- TBX6 (T-box transcription factor 6)
- ANKRD1 (ankyrin repeat domain 1)
- HEY2 (hes related family bHLH transcription factor with YRPW motif 2)
- JARID2 (jumonji and AT-rich interaction domain containing 2)
- MAL (mal, T cell differentiation protein (MAL blood group))
- CTNNB1 (catenin beta 1)
- CDH2 (cadherin 2)
- TBX4 (T-box transcription factor 4)
- MYH6 (myosin heavy chain 6)
- FGFR2 (fibroblast growth factor receptor 2)
- TBX5 (T-box transcription factor 5)
- GLI3 (GLI family zinc finger 3)
- SHH (sonic hedgehog signaling molecule)
- BMP4 (bone morphogenetic protein 4)
- LMNA (lamin A/C)
- LEFTY2 (left-right determination factor 2)
- KCNJ2 (potassium inwardly rectifying channel subfamily J member 2)
- ADNP (activity dependent neuroprotector homeobox)
- TBX19 (T-box transcription factor 19)
- TBX3 (T-box transcription factor 3)
- SCD (stearoyl-CoA desaturase)
- KIF21A (kinesin family member 21A)
- BMP7 (bone morphogenetic protein 7)
- RAF1 (Raf-1 proto-oncogene, serine/threonine kinase)
- BCL2 (BCL2 apoptosis regulator)
- SMARCA4 (SWI/SNF related BAF chromatin remodeling complex subunit ATPase 4)
- PCNA (proliferating cell nuclear antigen)
- TBX15 (T-box transcription factor 15)
- TNNT2 (troponin T2, cardiac type)
- SRI (sorcin)
- MEF2C (myocyte enhancer factor 2C)
- HOXA1 (homeobox A1)
- CDK6 (cyclin dependent kinase 6)
- EVC (EvC ciliary complex subunit 1)
- SALL1 (spalt like transcription factor 1)
- BAD (BCL2 associated agonist of cell death)
- TFAP2C (transcription factor AP-2 gamma)
